camptodactyly-arthropathy-coxa vara-pericarditis syndrome
Danio rerio, Alliance of Genome Resources disease annotations

A syndrome that is characterized by congenital or early-onset camptodactyly, noninflammatory arthropathy with synovial hyperplasia and in some patients progressive coxa vara deformity, and/or noninflammatory pericardial or pleural effusion that has material basis in autosomal recessive inheritance of homozygous mutation in the proteoglycan 4 gene (PRG4) on chromosome 1q31.

Identifier: DOID:0090127
Synonyms: arthropathy camptodactyly syndrome; CACP; CACP syndrome; camptodactyly arthropathy pericarditis syndrome; CAP syndrome; congenital familial hypertrophic synovitis
Parent terms: is a autosomal recessive disease; is a neurogenic arthropathy; is a syndrome; is a synovitis; is a Congenital Hand Deformities; is a Coxa Vara
Evidence codes: IEA electronic annotation

Associated genes (2):
- prg4b (proteoglycan 4b): implicated via orthology, IEA based on PRG4 (Hsa)
- prg4a (proteoglycan 4a): implicated via orthology, IEA based on PRG4 (Hsa)
